# Oxiconazole nitrate

Organism: Homo sapiens
Source: DSigDB
Evidence: approved drug, ChEMBL activity

Targets (1):
- CYP3A4 (cytochrome P450 family 3 subfamily A member 4): Potency 199.5 nM
